# Charcot-Marie-Tooth disease X-linked recessive 5

Organism: Danio rerio
Source: Alliance of Genome Resources disease annotations
Evidence codes: IEA electronic annotation; TAS traceable author statement

A Charcot-Marie-Tooth disease X-linked that has material basis in loss-of-function mutation in the PRPS1 gene on chromosome Xq22.

Associated genes (4):
- prps1a (phosphoribosyl pyrophosphate synthetase 1A): implicated, TAS (la015591Tg) PMID:27425195 | implicated via orthology, IEA based on PRPS1 (Hsa)
- prps1b (phosphoribosyl pyrophosphate synthetase 1B): implicated via orthology, IEA based on PRPS1 (Hsa)
- prpsap1 (phosphoribosyl pyrophosphate synthetase-associated protein 1): implicated via orthology, IEA based on PRS1 (Sce)
- prpsap2 (phosphoribosyl pyrophosphate synthetase-associated protein 2): implicated via orthology, IEA based on PRS1 (Sce)

Identifier: DOID:0110210
Synonyms: CMT5X; CMTX5; Familial opticoacoustic nerve degeneration and polyneuropathy; Optic atrophy, hearing loss, and peripheral neuropathy, autosomal recessive; Optic atrophy, neural deafness, and distal neurogenic amyotrophy; Optic atrophy, polyneuropathy, and deafness
Parent terms: is a Charcot-Marie-Tooth disease type X; is a cortical deafness; is a X-linked recessive disease; is a Hereditary Optic Atrophies; is a atrophic muscular disease
